Medicago sativa: curated Gene Ontology annotations
Source: UniProt-GOA
Evidence codes: EXP inferred from experiment; IDA direct assay; IEP expression pattern; IMP mutant phenotype; IPI physical interaction; ISS sequence or structural similarity

2'-hydroxyisoflavone reductase activity (molecular function, GO:0047526)
- IFR (Isoflavone reductase): enables, EXP PMID:16600295

DNA binding (molecular function, GO:0003677)
- ALFIN-1 (PHD finger protein Alfin1): enables, IDA PMID:9869418

S-adenosylmethionine-dependent methyltransferase activity (molecular function, GO:0008757)
- P28002 (Caffeic acid 3-O-methyltransferase): enables, IDA PMID:1898010

caffeate O-methyltransferase activity (molecular function, GO:0047763)
- P28002: enables, EXP PMID:1898010

cinnamyl-alcohol dehydrogenase activity (molecular function, GO:0045551)
- CAD2 (Probable cinnamyl alcohol dehydrogenase): enables, ISS

coniferyl-alcohol dehydrogenase activity (molecular function, GO:0050268)
- CAD2: enables, ISS

glucose-6-phosphate dehydrogenase activity (molecular function, GO:0004345)
- Q42919 (Glucose-6-phosphate 1-dehydrogenase, cytoplasmic isoform): enables, ISS

isoflavone 7-O-methyltransferase activity (molecular function, GO:0033800)
- IOMT8 (Isoflavone-7-O-methyltransferase 8): enables, EXP PMID:8951042

isoliquiritigenin 2'-O-methyltransferase activity (molecular function, GO:0033802)
- P93324 (Isoliquiritigenin 2'-O-methyltransferase): enables, IDA PMID:9055445; enables, IDA PMID:1731632

licodione 2'-O-methyltransferase activity (molecular function, GO:0030751)
- P93324: enables, IDA PMID:9055445

naringenin-chalcone synthase activity (molecular function, GO:0016210)
- CHS2 (Chalcone synthase 2): enables, IDA PMID:10653632

phenylalanine ammonia-lyase activity (molecular function, GO:0045548)
- P27990 (Phenylalanine ammonia-lyase): enables, ISS

protein binding (molecular function, GO:0005515)
- ST10 (Salt tolerant protein): enables, IPI with UniProtKB:B9VV95, UniProtKB:P42067 PMID:34363255

protein homodimerization activity (molecular function, GO:0042803)
- ST10: enables, IDA PMID:34363255; enables, EXP PMID:34363255

trans-cinnamate 4-monooxygenase activity (molecular function, GO:0016710)
- CYP73A3 (Trans-cinnamate 4-monooxygenase): enables, ISS

cytoplasm (cellular component, GO:0005737)
- RPL11 (Large ribosomal subunit protein uL5): located in, ISS
- MHB1 (Anaerobic nitrite reductase MHB1): located in, EXP PMID:11018535

cytosol (cellular component, GO:0005829)
- ST10: is active in, IDA PMID:34363255

nuclear matrix (cellular component, GO:0016363)
- MHB1: located in, EXP PMID:11018535

nucleus (cellular component, GO:0005634)
- RPL11: located in, ISS
- P14962 (Leghemoglobin-3): located in, ISS
- LB3 (Leghemoglobin): located in, ISS
- P09187 (Leghemoglobin-1): located in, ISS

arbuscular mycorrhizal association (biological process, GO:0036377)
- MHB1: involved in, IEP PMID:12461135

cellular response to salt stress (biological process, GO:0071472)
- ALFIN-1: involved in, IDA PMID:10750899

chalcone biosynthetic process (biological process, GO:0009715)
- CHS2: involved in, IDA PMID:10653632

multicellular organismal response to stress (biological process, GO:0033555)
- ST10: involved in, IMP PMID:34363255

phenylpropanoid biosynthetic process (biological process, GO:0009699)
- P28002: involved in, IDA PMID:1898010

positive regulation of translation (biological process, GO:0045727)
- ALFIN-1: involved in, IDA PMID:10364398

response to salt stress (biological process, GO:0009651)
- ALFIN-1: involved in, IEP PMID:10364398

response to symbiotic fungus (biological process, GO:0009610)
- MHB1: involved in, IEP PMID:12461135

stress response to metal ion (biological process, GO:0097501)
- ST10: involved in, IMP PMID:34363255
